GATAD2A (GATA zinc finger domain containing 2A)
Homo sapiens, ChEA3 tissue library, cervix

Content: genes co-expressed with the factor in samples of this tissue

Co-expressed genes (300):
POM121C, CIZ1, BRD4, SRCAP, CHERP, PRPF19, SGTA, UBAP2L, POM121, CNOT3, PPP6R1, KHSRP, ZNF787, FOXP4, ATXN2L, NFIC, NHSL3, RPRD2, PRCC, NACC1, WASF2, SCAF1, TCF3, CARM1, SF1,
SF3B4, PRRC2A, LARP1, C11orf24, WIZ, CRTC2, SMG7, NCOR2, SMARCA4, CCDC86, SF3A1, UBE2S, ELF4, RPL28, MYBL2, CAPNS1, ABC13-47488600E17.1, PRKACA, ZYX, CCDC97, KLF13, UBQLN4, B4GALT2, MBD6, HNRNPUL1,
ZMIZ2, HMGA1, ELK1, ZNF865, PGAM5, SRM, NELFB, FBRSL1, GNA11, SH3GL1, SPINDOC, PTBP1, SAMD1, FLOT2, DNAAF5, SLC41A1, MEF2D, U2AF2, SF3A2, EEFSEC, MLLT1, NPRL3, SEPTIN9, NCOA6, POLR2E,
LMNB2, TAF4, KLF5, UCK2, TEAD4, FKBP8, HSPBP1, TAF6, PIAS4, SAMD4B, ZC3H18, RAVER1, B4GALT7, RNF40, GSK3A, FARSA, STIP1, PACS1, AHSA1, REXO4, NOC4L, PSMD3, FAM222B, BCL9L, PPP4C,
CCAR2, ZDHHC9, SHKBP1, GIT1, PTPN23, MAP1S, UBTF, GNB2, GPATCH4, LYPLA2, RASIP1, RP11-438J1.1, THAP4, PPP2R1A, PLK1, NOC2L, MAPKAPK3, RBM42, DHX33, CRTC1, CDIP1, ATAD3A, ARF1, FHL3, MAML1,
PRKCSH, NUP62, TCOF1, GRWD1, MTSS2, IMPDH1, MARK2, RASA3, LRP5, GMEB2, PRR12, STXBP2, ANKRD52, HCFC1, PCGF2, LASP1, R3HDM4, RAB8A, MTA2, FGFRL1, MEN1, DDX54, VPS37C, ELAVL1, NUDC,
NUMBL, SLX9, ADARB1, ADRM1, DUSP7, NOB1, ZNF768, SRF, SLC25A6, EIF4EBP1, ARHGEF11, GORASP2, SH2B2, BTBD2, TBC1D13, POLD2, CMTM1, CHTF8, TTLL12, ZNF777, PPP1R14B, DCTN1, ZBTB7B, EPN1, SMARCD1,
IP6K1, STX1A, AATF, PROSER1, SPRYD3, ZNF282, FSCN1, ZBTB12, PIP5K1C, RNF220, BRD3, HNRNPUL2-BSCL2, HOXC10, RUVBL2, RELA, URM1, PDAP1, SSRP1, BCORL1, PFN1, DDX27, PPDPF, EIF3B, DOHH, EEF2,
FBRS, ABL1, RNF187, ACTN4, PDE2A, XRCC1, SAP130, PITPNM1, FBL, RCC2, LSM14B, INCENP, TMEM86B, RPL18, TUBB4B, IRAK1, TMEM201, C19orf47, SUPT5H, HSPB1, SLC19A1, PPME1, CSPG5, ATN1, TSKU,
PPAN, YKT6, TATDN2, ARHGDIA, RALY, BCL7B, RRP9, FURIN, CREBBP, RP11-618P17.4, EMD, RAB35, ARHGAP1, EDC3, UCP3, SZRD1, DHX37, MFHAS1, PMF1, MDH2, SLC38A5, TRIM74, ZNF609, PPAN-P2RY11, DVL3,
SURF2, MED25, HDGF, GATAD2B, PPP5C, SETD1A, MYO1C, KIAA2013, CDC37, CPTP, FOXM1, GTPBP6, RANBP3, PI4KB, IPO4, MPP2, CDC34, PIGT, KCTD5, FLII, GNB1, CLDN6, DPP9, KCNK7, ZNF384,
LRRC59, MAPK3, SLC25A23, PRDX5, SMARCC1, COPE, SIX2, RAB11B, AGPAT2, LAMTOR1, KLF16, DGKZ, PEX14, COTL1, KLC2, MUC1, SART1, RAD23A, PHRF1, GLYR1, LIG1, ADGRE5, ZNF358, ALDOA, UBE2I
